Plasma cell, Bronchial vessel
Homo sapiens, CellMarker 2.0

Cell Ontology: CL:0000786
Papers: A molecular cell atlas of the human lung from single-cell RNA sequencing. Nature 2020 (PMID 33208946)
Tissue: Bronchial vessel
Condition: normal

Marker genes (3):
- CD27 (CD27 molecule): experiment (PMID 33208946)
- CD79A (CD79a molecule): experiment (PMID 33208946)
- SLAMF7 (SLAM family member 7): experiment (PMID 33208946)
